NONHSAG053831
Homo sapiens, miEAA, NPInter mature

microRNAs (2):
hsa-miR-7-2-3p hsa-miR-6088
